Organism: Homo sapiens
Source: Harmonizome dataset HMDB Metabolites of Enzymes
Set type: metabolite
Association: protein-metabolite associations by manual literature curation
Measurement: association by literature curation

Genes (34):
- APOA5 (apolipoprotein A5)
- LIPF (lipase F, gastric type)
- PNLIP (pancreatic lipase)
- CPT1B (carnitine palmitoyltransferase 1B)
- PNPLA4 (patatin like domain 4, phospholipase and triacylglycerol lipase)
- APOC3 (apolipoprotein C3)
- SLC27A1 (solute carrier family 27 member 1)
- APOA1 (apolipoprotein A1)
- CETP (cholesteryl ester transfer protein)
- CES1 (carboxylesterase 1)
- P4HB (prolyl 4-hydroxylase subunit beta)
- LIPE (lipase E, hormone sensitive type)
- CPT1A (carnitine palmitoyltransferase 1A)
- PNPLA3 (patatin like domain 3, 1-acylglycerol-3-phosphate O-acyltransferase)
- CEL (carboxyl ester lipase)
- MTTP (microsomal triglyceride transfer protein)
- PNLIPRP2 (pancreatic lipase related protein 2 (gene/pseudogene))
- LIPC (lipase C, hepatic type)
- MOGAT2 (monoacylglycerol O-acyltransferase 2)
- APOA4 (apolipoprotein A4)
- PNLIPRP1 (pancreatic lipase related protein 1)
- LIPG (lipase G, endothelial type)
- DGAT1 (diacylglycerol O-acyltransferase 1)
- DGAT2 (diacylglycerol O-acyltransferase 2)
- MOGAT3 (monoacylglycerol O-acyltransferase 3)
- LIPA (lipase A, lysosomal acid type)
- APOB (apolipoprotein B)
- CD36 (CD36 molecule (CD36 blood group))
- PLB1 (phospholipase B1)
- MOGAT1 (monoacylglycerol O-acyltransferase 1)
- APOE (apolipoprotein E)
- MGLL (monoglyceride lipase)
- LPL (lipoprotein lipase)
- CPT2 (carnitine palmitoyltransferase 2)

Gene set: TG(22:1(13Z)/18:4(6Z,9Z,12Z,15Z)/22:6(4Z,7Z,10Z,13Z,16Z,19Z))
Link: http://www.hmdb.ca/metabolites/HMDB51831
